# glucan 1,6-alpha-glucosidase activity (GO:0043896)

Organism: Mus musculus
Source: miEAA, GO Annotations indirect mature

microRNAs (13):
- mmu-miR-1199-5p
- mmu-miR-5135
- mmu-miR-804
- mmu-miR-339-5p
- mmu-miR-10a-5p
- mmu-miR-3089-5p
- mmu-miR-1195
- mmu-miR-706
- mmu-miR-3075-5p
- mmu-miR-10b-5p
- mmu-miR-665-3p
- mmu-miR-3064-3p
- mmu-miR-3109-3p
